# maturation of LSU-rRNA from tricistronic rRNA transcript (SSU-rRNA, 5.8S rRNA, LSU-rRNA)

Organism: Danio rerio
Source: Gene Ontology annotations
Aspect: biological process
Evidence codes: IBA biological aspect of ancestor; IEA electronic annotation; ISS sequence or structural similarity

Any process involved in the maturation of a precursor Large SubUnit (LSU) ribosomal RNA (rRNA) molecule into a mature LSU-rRNA molecule from the pre-rRNA molecule originally produced as a tricistronic rRNA transcript that contains the Small Subunit (SSU) rRNA, 5.8S rRNA, and Large Subunit (LSU) in that order from 5' to 3' along the primary transcript.

Genes annotated directly (4):
- bop1 (BOP1 ribosomal biogenesis factor): involved in, ISS; IBA; IEA
- wdr12 (WD repeat domain 12): involved in, ISS; IBA; IEA
- rpl35 (ribosomal protein L35): involved in, IEA; IBA
- pes1 (pescadillo ribosomal biogenesis factor 1): involved in, ISS; IBA; IEA

Genes annotated directly: involved in, IBA (6):
- mak16 (MAK16 homolog (S. cerevisiae))
- nsa2 (NSA2 ribosome biogenesis homolog (S. cerevisiae))
- pak1ip1 (PAK1 interacting protein 1)
- rrp15 (ribosomal RNA processing 15 homolog)
- tsr2 (TSR2 ribosome maturation factor)
- urb1 (URB1 ribosome biogenesis homolog)

Further genes annotated to more specific terms (1):
nol9

Identifier: GO:0000463
Parent terms: is a maturation of LSU-rRNA
Child terms with annotated genes: cleavage in ITS2 between 5.8S rRNA and LSU-rRNA of tricistronic rRNA transcript (SSU-rRNA, 5.8S rRNA, LSU-rRNA) (1)
